GO term: pseudouridine 5'-phosphatase activity
Species: Drosophila melanogaster
Database: Gene Ontology annotations
Description: Catalysis of the reaction: pseudouridine 5'-phosphate + H2O = pseudouridine + phosphate.
Identifier: GO:1990738
Parent terms: is a phosphatase activity
Aspect: molecular function
Evidence codes: IEA electronic annotation; ISS sequence or structural similarity

Genes annotated directly (1):
- Gs1l (GS1-like): enables, IEA; ISS

Genes annotated directly: enables, ISS (4):
- CG31924 (uncharacterized protein)
- CG5565 (uncharacterized protein)
- CG5556 (uncharacterized protein)
- CG5561 (uncharacterized protein)
